GO term: negative regulation of fat cell proliferation
Species: Mus musculus
Database: Gene Ontology annotations
Description: Any process that stops or decreases the rate or extent of fat cell proliferation.
Identifier: GO:0070345
Synonyms: down regulation of fat cell proliferation; down-regulation of fat cell proliferation; downregulation of fat cell proliferation; negative regulation of adipocyte proliferation; negative regulation of adipose cell proliferation
Parent terms: is a negative regulation of cell population proliferation; is a regulation of fat cell proliferation
Regulates: negatively regulates fat cell proliferation
Child terms with annotated genes: negative regulation of brown fat cell proliferation (1); negative regulation of white fat cell proliferation (1)
Aspect: biological process
Evidence codes: IMP mutant phenotype

Genes annotated directly (5):
- E2f1 (E2F transcription factor 1): involved in, IMP PMID:20176812
- E2f3 (E2F transcription factor 3): involved in, IMP PMID:20176812
- Per2 (period circadian clock 2): involved in, IMP PMID:21035761
- Tfdp1 (transcription factor Dp 1): involved in, IMP PMID:20176812
- Trem2 (triggering receptor expressed on myeloid cells 2): involved in, IMP (occurs in visceral abdominal adipose tissue) PMID:31257031

Further genes annotated to more specific terms (2):
Ceacam2, Il4
